GO term: 5'-flap endonuclease activity
Species: Escherichia coli K-12
Database: Gene Ontology annotations
Description: Catalysis of the cleavage of a 5' flap structure in DNA, but not other DNA structures; processes the 5' ends of Okazaki fragments in lagging strand DNA synthesis.
Identifier: GO:0017108
Synonyms: 5' flap endonuclease activity
Parent terms: is a DNA endonuclease activity, producing 5'-phosphomonoesters; is a flap endonuclease activity
Aspect: molecular function
Evidence codes: IBA biological aspect of ancestor; IDA direct assay; IEA electronic annotation

Genes annotated directly (2):
- cas1 (multifunctional nuclease Cas1): enables, IDA PMID:21219465
- ygdG (flap endonuclease): enables, IDA PMID:23821668; IEA; IBA
